Organism: Homo sapiens
Source: Harmonizome dataset PFOCR Pathway Figure Associations 2024
Set type: pathway
Association: protein-pathway associations extracted from figures in published literature
Measurement: association by literature curation

Genes (19):
- JUN (Jun proto-oncogene, AP-1 transcription factor subunit)
- ACE (angiotensin I converting enzyme)
- APOE (apolipoprotein E)
- TNF (tumor necrosis factor)
- POMC (proopiomelanocortin)
- CCL2 (C-C motif chemokine ligand 2)
- GPT (glutamic--pyruvic transaminase)
- TP53 (tumor protein p53)
- LEP (leptin)
- APOB (apolipoprotein B)
- CAT (catalase)
- IL6 (interleukin 6)
- ADIPOQ (adiponectin, C1Q and collagen domain containing)
- INS (insulin)
- ALB (albumin)
- GAPDH (glyceraldehyde-3-phosphate dehydrogenase)
- CRP (C-reactive protein)
- REN (renin)
- PPARA (peroxisome proliferator activated receptor alpha)

Gene set: PMC10951504__F5
Underlying mechanism of obesity and hyperuricemia (Pathway Figure Optical Character Recognition, )
Study: PMC10951504
Link: https://pfocr.wikipathways.org/figures/PMC10951504__F5.html
